Organism: Drosophila melanogaster
Source: Alliance of Genome Resources disease annotations
Evidence codes: IEA electronic annotation

Associated genes (1):
- Nrk (Neurospecific receptor kinase): implicated via orthology, IEA based on MUSK (Hsa)

Disease: fetal akinesia deformation sequence syndrome 1
A fetal akinesia deformation sequence that has material basis in homozygous or compound heterozygous mutation in the MUSK gene on chromosome 9q31.3.
Identifier: DOID:0111377
Synonyms: arthrogryposis multiplex congenita, pulmonary hypoplasia; Arthrogryposis multiplex congenita, pulmonary hypoplasia, cryptorchidism, and unusual ophthalmological findings; Arthrogryposis multiplex congenita with pulmonary hypoplasia; FADS1; Fetal Akinesia Deformation Sequence 1; Fetal akinesia sequence
Parent terms: is a autosomal recessive disease; is a fetal akinesia deformation sequence syndrome
